L1 nucleus pulposus
Mus musculus, Alliance of Genome Resources curated wild-type expression

Identifier: EMAPA:19470
Parent terms: is a nucleus pulposus; part of L1 intervertebral disc
Aspect: anatomical structure

Genes expressed here (1):
- Eif2b1 (eukaryotic translation initiation factor 2B, subunit alpha): (TS23, RNA in situ) PMID:21267068
